Relations of Homo sapiens ISOC1 in curated interaction databases, through Pathway Commons

ISOC1 interacts with AAR2 (BioGRID) [PMID 28515276]; AGR2 (BioGRID) [PMID 30575818]; ARHGAP8 (IntAct/BioGRID) [PMID 28514442, 33961781]; ASNS (BioGRID) [PMID 22863883]; ASXL1 (BioGRID) [PMID 36180891]; ASXL2 (BioGRID) [PMID 36180891]; ASXL3 (BioGRID) [PMID 36180891]; ATIC (BioGRID) [PMID 22863883]; CALCOCO1 (IntAct/BioGRID) [PMID 25416956]; CAPNS1 (BioGRID) [PMID 22863883]; CAT (IntAct/BioGRID) [PMID 29568061]; CCNF (BioGRID) [PMID 33729478]; CEP135 (IntAct/BioGRID) [PMID 26638075]; CEP290 (IntAct/BioGRID) [PMID 26638075]; CFTR (IntAct) [PMID 35156780]; CKB (BioGRID) [PMID 22863883]; CRABP2 (BioGRID) [PMID 35831314]; CUL9 (BioGRID) [PMID 31343991]; DDHD1 (BioGRID) [PMID 33961781]; DFFA (BioGRID) [PMID 22863883]; EFTUD2 (BioGRID) [PMID 28515276]; EGLN3 (BioGRID) [PMID 26972000]; EIF5 (BioGRID) [PMID 22863883]; ELAVL1 (BioGRID) [PMID 19322201]; ERP44 (BioGRID) [PMID 22863883].
ISOC1 interacts with EVC2 (IntAct/BioGRID) [PMID 26638075]; FERMT2 (BioGRID) [PMID 22863883]; G6PD (BioGRID) [PMID 22863883]; GNA13 (BioGRID) [PMID 33961781]; HEBP1 (BioGRID) [PMID 35831314]; HNF4A (BIND) [PMID 14988562]; IST1 (BioGRID) [PMID 33961781]; JUN (IntAct) [PMID 25609649]; KAT6A (BioGRID) [PMID 36180891]; LACTB2 (BioGRID) [PMID 26344197]; MCTS1 (BioGRID) [PMID 22863883]; MTHFD1L (BioGRID) [PMID 26344197]; MYC (BioGRID) [PMID 29467282]; MYO1E (BioGRID) [PMID 22863883]; NIN (IntAct/BioGRID) [PMID 26638075]; NTRK1 (BioGRID) [PMID 25921289]; OGFOD1 (BioGRID) [PMID 22863883]; PAFAH1B1 (BioGRID) [PMID 22863883]; PAK2 (BioGRID) [PMID 22863883]; PDIA4 (BioGRID) [PMID 22863883]; PFAS (BioGRID) [PMID 22863883]; PIH1D1 (BioGRID) [PMID 28515276]; PITPNA (BioGRID) [PMID 35831314]; PLEKHA4 (BioGRID) [PMID 31091453]; PLPBP (BioGRID) [PMID 22863883].
ISOC1 interacts with PPP1R2 (BioGRID) [PMID 22863883]; PRCP (BioGRID) [PMID 22863883]; PRKCA (BioGRID) [PMID 33961781]; PTMA (BioGRID) [PMID 22863883]; RAF1 (BioGRID) [PMID 36244648]; RECQL4 (BioGRID) [PMID 29229926]; SASS6 (IntAct/BioGRID) [PMID 26638075]; STK24 (BioGRID) [PMID 22863883]; STK26 (BioGRID) [PMID 22863883]; TBCB (BioGRID) [PMID 22863883]; TGOLN2 (BioGRID) [PMID 35696571]; TRIM67 (BioGRID) [PMID 36215168]; TUBB4B (BioGRID) [PMID 22863883]; UBE2M (BioGRID) [PMID 35831314]; UBFD1 (BioGRID) [PMID 22863883]; UMPS (BioGRID) [PMID 26344197]; VCL (BioGRID) [PMID 22863883]; VTN (IntAct/BioGRID) [PMID 28514442, 33961781]; YWHAE (BioGRID) [PMID 22863883]; YWHAH (BioGRID) [PMID 22863883]; YWHAZ (BioGRID) [PMID 22863883]; ZDHHC5 (IntAct) [PMID 31402609].